microRNA set: mesenchyme development (GO:0060485)
Species: Rattus norvegicus
Database: miEAA, GO Annotations indirect mature

microRNAs (1):
rno-miR-30b-5p
